# thyroid dyshormonogenesis 1

Organism: Mus musculus
Source: Alliance of Genome Resources disease annotations
Evidence codes: IEA electronic annotation

A familial thyroid dyshormonogenesis that has material basis in homozygous or compound heterozygous mutation in SLC5A5 on chromosome 19p13.11.

Associated genes (1):
- Slc5a5 (solute carrier family 5 (sodium iodide symporter), member 5): implicated via orthology, IEA based on SLC5A5 (Hsa)

Identifier: DOID:0112185
Synonyms: genetic defect in thyroid hormonogenesis 1; Hypothyroidism, Congenital, due to Dyshormonogenesis, 1; iodide accumulation, transport, or trapping defect; iodine accumulation, transport, or trapping defect; SLC5A5-RELATED CONDITION; TDH1
Parent terms: is a autosomal recessive disease; is a familial thyroid dyshormonogenesis
